axon guidance (GO:0007411)
Mus musculus, miEAA, GO Annotations indirect mature

microRNAs (271):
mmu-miR-1954 mmu-miR-129-5p mmu-miR-3074-2-3p mmu-miR-340-5p mmu-miR-543-3p mmu-miR-488-3p mmu-miR-5046 mmu-miR-1195 mmu-miR-466q mmu-miR-210-3p mmu-miR-1981-5p mmu-miR-452-3p mmu-miR-1192 mmu-miR-129-2-3p mmu-miR-669a-3-3p mmu-miR-129-1-3p mmu-miR-669p-5p mmu-miR-1964-5p mmu-miR-511-5p mmu-miR-344f-3p mmu-miR-142a-5p mmu-miR-10a-5p mmu-miR-142a-3p mmu-miR-5125 mmu-miR-466k
mmu-miR-329-3p mmu-miR-324-3p mmu-miR-23a-3p mmu-miR-10b-5p mmu-miR-344g-5p mmu-miR-297b-5p mmu-miR-672-3p mmu-miR-126a-5p mmu-miR-1941-3p mmu-miR-5127 mmu-miR-1933-3p mmu-miR-345-3p mmu-miR-677-5p mmu-miR-669o-3p mmu-miR-675-3p mmu-miR-466i-5p mmu-miR-1968-5p mmu-miR-7b-5p mmu-miR-302a-3p mmu-miR-295-5p mmu-miR-466p-3p mmu-miR-148b-3p mmu-miR-302c-3p mmu-miR-365-3p mmu-miR-759
mmu-miR-706 mmu-miR-339-5p mmu-miR-5123 mmu-miR-3473a mmu-miR-764-5p mmu-miR-3473d mmu-miR-152-3p mmu-miR-190a-5p mmu-miR-124-3p mmu-miR-1a-3p mmu-miR-2136 mmu-miR-34b-5p mmu-miR-653-5p mmu-miR-9-5p mmu-miR-7229-3p mmu-miR-669f-5p mmu-miR-330-5p mmu-miR-669e-5p mmu-miR-30a-5p mmu-miR-532-3p mmu-miR-709 mmu-miR-681 mmu-miR-5106 mmu-miR-804 mmu-miR-302b-3p
mmu-miR-369-3p mmu-miR-23b-3p mmu-miR-541-5p mmu-miR-206-3p mmu-miR-320-3p mmu-miR-297b-3p mmu-miR-466d-3p mmu-miR-467f mmu-miR-743a-3p mmu-miR-491-5p mmu-miR-5135 mmu-miR-511-3p mmu-miR-374b-5p mmu-miR-295-3p mmu-miR-686 mmu-miR-211-5p mmu-miR-694 mmu-miR-669a-3p mmu-miR-380-3p mmu-miR-144-3p mmu-miR-3082-5p mmu-miR-134-5p mmu-miR-376c-3p mmu-miR-742-3p mmu-miR-148a-3p
mmu-miR-301b-3p mmu-miR-669f-3p mmu-miR-758-3p mmu-miR-449a-5p mmu-miR-17-5p mmu-miR-3065-5p mmu-miR-3092-3p mmu-miR-668-3p mmu-miR-3064-5p mmu-miR-181a-5p mmu-miR-150-5p mmu-miR-19b-3p mmu-miR-362-5p mmu-miR-146b-5p mmu-miR-1927 mmu-miR-5113 mmu-miR-5114 mmu-miR-294-5p mmu-miR-302d-3p mmu-miR-128-3p mmu-miR-298-5p mmu-miR-381-3p mmu-miR-466f-3p mmu-miR-146a-3p mmu-miR-1199-5p
mmu-miR-1970 mmu-miR-362-3p mmu-miR-590-3p mmu-miR-1187 mmu-miR-590-5p mmu-miR-674-5p mmu-miR-5121 mmu-miR-1943-5p mmu-miR-466h-3p mmu-miR-1960 mmu-miR-294-3p mmu-miR-200a-3p mmu-miR-27b-3p mmu-miR-335-3p mmu-miR-377-3p mmu-miR-466n-3p mmu-miR-343 mmu-miR-183-5p mmu-miR-344d-3p mmu-miR-3963 mmu-let-7d-5p mmu-miR-15a-5p mmu-miR-1946b mmu-miR-425-5p mmu-miR-3086-3p
mmu-miR-208a-5p mmu-miR-467g mmu-miR-149-5p mmu-miR-194-5p mmu-miR-466e-3p mmu-miR-7a-5p mmu-miR-34a-5p mmu-miR-291a-3p mmu-miR-410-3p mmu-miR-669a-5p mmu-miR-218-5p mmu-miR-1946a mmu-miR-673-5p mmu-miR-466c-3p mmu-miR-3473c mmu-miR-449b mmu-miR-34c-5p mmu-miR-466l-5p mmu-miR-141-3p mmu-miR-27a-3p mmu-miR-703 mmu-miR-669c-3p mmu-miR-700-3p mmu-miR-297c-5p mmu-miR-34a-3p
mmu-miR-1971 mmu-miR-452-5p mmu-miR-1896 mmu-miR-344e-3p mmu-miR-1894-5p mmu-miR-200c-3p mmu-miR-495-3p mmu-miR-1198-5p mmu-miR-760-3p mmu-miR-876-5p mmu-miR-3104-3p mmu-let-7b-5p mmu-miR-105 mmu-miR-297a-5p mmu-miR-599 mmu-miR-3110-5p mmu-miR-24-3p mmu-miR-687 mmu-miR-744-5p mmu-miR-3967 mmu-miR-872-5p mmu-miR-145a-5p mmu-miR-21a-5p mmu-miR-139-5p mmu-miR-466a-5p
mmu-miR-5098 mmu-miR-1967 mmu-miR-1894-3p mmu-miR-672-5p mmu-miR-466m-3p mmu-miR-466d-5p mmu-miR-5122 mmu-miR-151-3p mmu-miR-139-3p mmu-miR-31-5p mmu-miR-431-5p mmu-miR-199a-5p mmu-miR-132-3p mmu-miR-1b-5p mmu-miR-214-3p mmu-miR-466o-3p mmu-miR-3089-5p mmu-miR-374c-5p mmu-miR-326-3p mmu-miR-466b-3p mmu-miR-669l-5p mmu-miR-669b-5p mmu-miR-3961 mmu-miR-122-5p mmu-miR-451a
mmu-miR-3078-5p mmu-miR-466i-3p mmu-miR-1969 mmu-miR-449c-5p mmu-miR-16-5p mmu-miR-204-5p mmu-miR-30e-5p mmu-miR-212-3p mmu-miR-3063-3p mmu-miR-223-3p mmu-miR-471-5p mmu-miR-30d-5p mmu-miR-539-3p mmu-miR-466e-5p mmu-miR-762 mmu-miR-26a-5p mmu-miR-669m-3p mmu-miR-328-3p mmu-miR-338-5p mmu-miR-3085-3p mmu-miR-471-3p mmu-miR-532-5p mmu-miR-882 mmu-miR-466a-3p mmu-miR-5101
mmu-miR-450b-5p mmu-miR-3102-5p mmu-miR-466p-5p mmu-miR-342-3p mmu-miR-140-5p mmu-miR-185-5p mmu-miR-146a-5p mmu-miR-665-3p mmu-miR-5110 mmu-miR-546 mmu-miR-466f mmu-miR-1194 mmu-miR-7042-5p mmu-miR-743b-3p mmu-miR-466l-3p mmu-miR-5104 mmu-miR-692 mmu-miR-1264-3p mmu-miR-1912-3p mmu-miR-1903 mmu-miR-136-5p
